# crossover junction DNA endonuclease activity (GO:0008821)

Organism: Mus musculus
Source: miEAA, GO Annotations indirect mature

microRNAs (41):
- mmu-miR-466m-3p
- mmu-miR-148b-3p
- mmu-miR-129-2-3p
- mmu-miR-128-3p
- mmu-miR-466q
- mmu-miR-466i-5p
- mmu-miR-3064-5p
- mmu-miR-466l-5p
- mmu-miR-466a-5p
- mmu-miR-466d-5p
- mmu-miR-3470b
- mmu-miR-148a-3p
- mmu-miR-881-3p
- mmu-miR-511-3p
- mmu-miR-466o-3p
- mmu-miR-466p-5p
- mmu-miR-5133
- mmu-miR-362-3p
- mmu-miR-466e-5p
- mmu-miR-467f
- mmu-miR-669c-3p
- mmu-miR-28c
- mmu-miR-1198-5p
- mmu-miR-28b
- mmu-miR-181a-5p
- mmu-miR-3085-3p
- mmu-miR-1896
- mmu-miR-129-1-3p
- mmu-miR-152-3p
- mmu-miR-297c-5p
- mmu-miR-6997-3p
- mmu-miR-466f-3p
- mmu-miR-149-5p
- mmu-miR-466k
- mmu-miR-297b-5p
- mmu-miR-3470a
- mmu-miR-6715-3p
- mmu-miR-466i-3p
- mmu-miR-329-3p
- mmu-miR-1187
- mmu-miR-297a-5p
